Organism: Homo sapiens
Source: Harmonizome dataset Pathway Commons Protein-Protein Interactions
Set type: interacting protein
Association: protein-protein associations from low-throughput or high-throughput protein-protein interaction data
Measurement: association by data aggregation

Genes (62):
IGHG2, PON3, APOC3, VTN, APOM, HRG, C3, CP, IGLC2, IGFALS, C6, SAA4, EZH2, AHSG, APCS, FGB, F2, CD5L, HPR, RNF2, KIRREL1, ALB, C4BPB, C4BPA, ITIH4,
LUM, ITIH2, FGA, KNG1, APOA2, APOA1, PLG, CFH, COL6A6, A1BG, A2M, C1R, OPTN, DNA2, KLC1, UBE2L3, TTR, CLU, GC, SPTLC2, APOC2, GCC2, SAA2, APOE, SUZ12,
EPYC, PON1, HP, FGG, UBC, C4A, FN1, APOA4, APOC1, DUOX1, ORM2, C1S

Gene set: IGLL5
immunoglobulin lambda-like polypeptide 5. This gene encodes one of the immunoglobulin lambda-like polypeptides. It is located within the immunoglobulin lambda locus but it does not require somatic rearrangement for expression. The first exon of this gene is unrelated to immunoglobulin variable genes; the second and third exons are the immunoglobulin lambda joining 1 and the immunoglobulin lambda constant 1 gene segments. Alternative splicing results in multiple transcript variants. [provided by RefSeq, May 2010] (NCBI Entrez Gene Database, 100423062)
Link: http://www.ncbi.nlm.nih.gov/gene/100423062
